Organism: Danio rerio
Source: Gene Ontology annotations
Aspect: biological process
Evidence codes: IBA biological aspect of ancestor

Genes annotated directly (3):
- diablob (diablo, IAP-binding mitochondrial protein b): involved in, IBA
- map3k5 (mitogen-activated protein kinase kinase kinase 5): involved in, IBA
- uacaa (uveal autoantigen with coiled-coil domains and ankyrin repeats a): involved in, IBA

GO term: intrinsic apoptotic signaling pathway in response to oxidative stress
The series of molecular signals in which an intracellular signal is conveyed to trigger the apoptotic death of a cell. The pathway is induced in response to oxidative stress, a state often resulting from exposure to high levels of reactive oxygen species, and ends when the execution phase of apoptosis is triggered.
Identifier: GO:0008631
Synonyms: oxidative stress-induced intrinsic apoptotic signaling pathway
Parent terms: is a intrinsic apoptotic signaling pathway
